SM3R.pa
Caenorhabditis elegans, Alliance of Genome Resources curated wild-type expression

post-embryonic cell of pedigree SM3R.pa

Identifier: WBbt:0007354
Parent terms: is a post-embryonic cell

Genes expressed here (1):
- dig-1 (Mesocentin): (Nematoda Life Stage, in situ reporter) PMID:16887823
